Organism: Mus musculus
Source: miEAA, miRWalk GO mature

microRNAs (4):
- mmu-miR-124-3p
- mmu-miR-758-3p
- mmu-miR-7b-5p
- mmu-miR-9-5p

microRNA set: GO0060054 positive regulation of epithelial cell proliferation involved in wound healing
